Compounds and their targets, DrugCentral
Organism: Cavia porcellus

isoprenaline: Beta-2 adrenergic receptor (Adrb2; pEC50 7.54; gpcr)
ketotifen: Histamine H1 receptor (HRH1; pKi 9.51; gpcr)
levorphanol: Kappa-type opioid receptor (OPRK1; pKi 8.64; gpcr)
levorphanol: Mu-type opioid receptor (OPRM1; pKi 9.68; gpcr)
loratadine: Histamine H1 receptor (HRH1; pKd 7.14; gpcr)
losartan: Type-1 angiotensin II receptor (AGTR1; pIC50 7.74; gpcr)
mepyramine: Histamine H1 receptor (HRH1; pKd 9.5; gpcr)
mequitazine: Histamine H1 receptor (HRH1; pKi 8; gpcr)
metergoline: 5-hydroxytryptamine receptor 4 (HTR4; pKi 6.562; gpcr)
methylnaltrexone: Kappa-type opioid receptor (OPRK1; pKi 7.7; gpcr)
metoclopramide: 5-hydroxytryptamine receptor 4 (HTR4; pKi 6.26; gpcr)
metoprolol: Beta-1 adrenergic receptor (ADRB1; pKd 7.83; gpcr)
metoprolol: Beta-2 adrenergic receptor (Adrb2; pKd 6.79; gpcr)
mianserin: Histamine H1 receptor (HRH1; pKi 9.07; gpcr)
milrinone: cAMP-specific 3',5'-cyclic phosphodiesterase 4A (PDE4A; pKi 5.33; enzyme)
montelukast: Cysteinyl leukotriene receptor 1 (CYSLTR1; pKi 9.3; gpcr)
morphine: Kappa-type opioid receptor (OPRK1; pKi 7.62; gpcr)
morphine: Mu-type opioid receptor (OPRM1; pKi 9.06; gpcr)
morphine: Nociceptin receptor (OPRL1; pKi 7.86; gpcr)
mosapride: 5-hydroxytryptamine receptor 4 (HTR4; pKi 7.16; gpcr)
nalfurafine: Kappa-type opioid receptor (OPRK1; pKi 9.75; gpcr)
nalfurafine: Mu-type opioid receptor (OPRM1; pKi 9.24; gpcr)
nalmefene: Kappa-type opioid receptor (OPRK1; pKi 8.7; gpcr)
nalorphine: Kappa-type opioid receptor (OPRK1; pKi 7.82; gpcr)
naloxone: Kappa-type opioid receptor (OPRK1; pKi 8.5; gpcr)
naloxone: Mu-type opioid receptor (OPRM1; pKi 9.17; gpcr)
naltrexone: Kappa-type opioid receptor (OPRK1; pKi 9.51; gpcr)
naltrexone: Mu-type opioid receptor (OPRM1; pKi 9.77; gpcr)
nifedipine: Voltage-dependent L-type calcium channel subunit alpha-1C (CACNA1C; pIC50 8.59; ion channel)
nitrendipine: Platelet-activating factor receptor (PTAFR; pKi 4.13; gpcr)
norepinephrine: Beta-1 adrenergic receptor (ADRB1; pKi 6.4; gpcr)
olanzapine: Histamine H1 receptor (HRH1; pKi 8.2; gpcr)
olopatadine: Histamine H1 receptor (HRH1; pKi 7.8; gpcr)
oxatomide: Histamine H1 receptor (HRH1; pIC50 8.05; gpcr)
oxycodone: Kappa-type opioid receptor (OPRK1; pKi 6.49; gpcr)
oxycodone: Kappa-type opioid receptor (OPRK1; pKi 6.49; gpcr)
oxymorphone: Kappa-type opioid receptor (OPRK1; pKi 7.24; gpcr)
oxymorphone: Mu-type opioid receptor (OPRM1; pKi 9.27; gpcr)
pancreozymin: Cholecystokinin receptor type A (CCKAR; pKi 9.55; gpcr)
pentazocine: Kappa-type opioid receptor (OPRK1; pKi 7.12; gpcr)
